Gene list: periventricular stratum of OB
Species: Mus musculus (genes given as human orthologs)
Database: Harmonizome dataset Allen Brain Atlas Adult Mouse Brain Tissue Gene Expression Profiles
Set type: tissue
Association: gene-tissue associations by differential expression of gene across tissues
Measurement: gene expression by in situ hybridization

High expression (1122):
LHX9, LAMA3, PRSS36, TJP1, NOCT, LRP8, ST6GALNAC3, HDAC4, MPP2, KDM5B, ADAMTS5, PPFIBP1, LGR6, LUC7L3, PPM1E, PTEN, GRB2, PLEKHA2, CLN6, FOSB, OTOP2, KCNB2, SP8, SYT10, PHF2,
PURB, CSDC2, CCDC88A, SNX7, DMRTC2, KANK3, URM1, MAP6D1, FAM184A, RAP1B, PROK2, UBA7, PBX3, GCNT1, FAM20C, TNPO1, HOMER2, RGR, NMB, ZNRF1, ABL2, FAM171B, CDKN1A, CDIN1, PLPPR5,
CCDC33, KIAA0513, POLR3B, EIF2AK4, ARX, NRIP3, MAP3K1, SALL1, DLL1, INPP5J, SEC24C, DLGAP4, PTGES, SIM2, C11orf96, ZBTB38, PALM3, GALNTL6, CASK, PLEKHA5, PCBP3, ZBTB40, DCX, PLEKHA1, CDK12,
FILIP1L, OSBP, RAD17, AMPD2, IPO13, INSYN2A, TMEM243, PACSIN2, CCDC134, PITPNM3, GSE1, CDHR1, RASA2, CARNMT1, CXXC1, IGSF3, MED26, SLC9A9, HYCC1, IQCC, SALL3, SRRM4, IST1, FFAR4, LGR4,
IRF4, LRCH2, CACNA1D, SLC12A6, RASA3, PCDHB15, CACNA1H, CPNE4, TSPAN15, GID4, NPFFR2, TCP11L2, OTUD6A, PPP1R16B, KDM6B, YES1, SCN10A, AKAP13, CAPN6, FSTL5, FOS, PTPRO, NDNF, METAP1D, GRIA2,
ADAMTS19, FGF8, TSHZ1, FLVCR2, TAB1, EML5, TMEM35A, GLIPR1L2, SLC12A9, TMA7, ADCY8, EVI5, MIDN, TEX38, ZKSCAN3, FGF12, AKAP8L, C8A, GRIP2, SYNPR, SBF2, CNIH4, PENK, TEX46, GNAI3,
ZMIZ2, PURG, SCYL2, SOX4, SLC2A12, ANKFN1, GPSM1, MEIS2, SP3, FRZB, SEMA3C, CACNG5, KIF2A, IREB2, TET1, FMO3, CACTIN, CIMAP1C, CDK11A, PLEKHO1, GNG4, ITGA6, IFT140, TSACC, PID1,
ABR, RHOBTB3, CPA6, GARIN2, BCL6B, TAFA3, EOMES, MEX3D, COL24A1, ITGAV, LGR5, SLC16A8, HMGN1, KCNAB3, NRROS, MAMDC2, MAPKAPK3, ANO6, PCDH10, AIG1, SEMA6A, SIPA1L1, CNPY1, STXBP6, APC,
PPM1J, NCOR2, DSCAML1, KIF2B, ALX3, JAM2, TBC1D22B, ZEB2, TRDN, DNAH11, POLD3, STX6, STOX2, CIC, SH3BP4, PSORS1C2, MTOR, HEYL, LANCL3, GP1BA, RASA1, ARHGEF11, FURIN, LRRC55, HEY2,
ZNF202, CACNG7, DCLK2, SOST, ACR, BRCC3, NIPBL, CBY1, SCGN, CRHR1, STK40, TRIM24, MALT1, DACT1, PROKR2, PSME4, FOXN4, CCR3, PTGR1, UBTF, PCDHGA9, TARDBP, GARIN5B, ZNF516, DNMT1,
TLCD3B, GREM1, NFATC1, TEX2, GRIK5, TNXB, ZNF688, ANKRD45, TASOR, KCNF1, EYA3, CD300A, SCAMP2, SACK1B, CD2, ADRA1A, BRF1, PLA2G5, CTBP2, PCDHA10, APOLD1, RAB19, SMARCAD1, NUP153, CSNK1A1,
PCDHGA11, KCNJ3, PNISR, PPP3CC, EVI2B, STK38L, PCIF1, KDM6A, HNRNPH1, SEC14L1, IRF2BPL, METTL2A, GAREM1, HHEX, KCNH5, ANKRD34C, MBD6, OPHN1, HCN4, NUP93, NTN4, ZC3H4, RYR2, NICN1, NUP107,
NCOR1, RB1, EPC1, TXLNB, H2AC25, SORCS3, BSDC1, TSSK4, PUM2, SRSF2, SERPINI1, DUSP14, CNRIP1, ROBO2, SV2A, CTBS, KMT2C, SCUBE1, PRSS23, RASL11B, PPIC, PCDHGA10, INHBA, CDHR5, TMCO6,
KIRREL3, ZNF664, CNTNAP3, GABRB3, ANAPC1, TOB1, WNK4, CELF2, GIGYF1, ASIC1, SNX24, INCENP, DLG2, TXNDC16, XRCC3, HDAC5, ZNF143, CPNE8, ASXL3, ACTR5, ZNF146, TMEM131L, NAV1, AMIGO1, LMNB2,
GRIA4, SNUPN, MCPH1, INPPL1, VAMP2, KIFC3, CCL11, UBP1, SEC14L2, CEP63, PCF11, SERTAD4, PDE4DIP, ZNF276, TOP2B, CEP20, PACSIN3, BACE2, XPNPEP1, CSGALNACT1, NPR1, PRCC, MGME1, SPATA13, ZNF583,
OR10P1, MAPKBP1, ZSWIM9, CHSY1, RBFOX2, PRP4K, ZNF236, RTBDN, JAK2, UBALD1, GPRC5B, RASA4, H2BC4, GRIK3, SHLD1, REV3L, PCDH20, PATL1, PAX2, AZIN1, NET1, ARID1A, JUP, TTPAL, EPGN,
GTPBP1, MED13, ACVR1, CDC42EP3, PHF6, SEMA6C, SP2, PFKP, C5orf34, FYB1, AHRR, SNTG2, SASH1, DFFB, KY, CHRNA10, WDFY1, ASTE1, HNRNPL, YPEL4, VIPR2, ADGRB1, E2F7, PLP2, NOC2L,
SSB, TH, CLK4, BCLAF3, SSC5D, GAPT, NR4A1, DEPTOR, AFG2A, CCDC57, DCHS1, CCNT2, DLX2, GRIP1, RAPGEF3, USP6NL, CDK13, FMN2, GJD2, RNF216, TXNRD3, LETM2, UTP18, MITF, TSC2,
PIWIL2, CCNL1, PAX6, ACKR2, FUT2, MAP2K1, ZNF711, NALF1, TOP1, CDC42SE2, EEPD1, SEMA3A, DYRK1B, OGFOD2, SERINC5, GRIA3, LHFPL3, C11orf52, TBX6, HMGXB4, HCN3, SRSF10, ACTL6A, FYN, HACD2,
PRKCA, GLI3, UBR3, PHKA1, MNT, GPR61, GUSB, CMIP, HIVEP2, SNRNP40, NFXL1, ABCD3, PLCG1, HOXC8, CTDSPL, TBX21, HSD17B14, TM6SF1, KCNA4, ACTL7A, BNIP5, ZFP1, FKBP15, CHSY3, UBE2E3,
DOCK10, TRIM33, ASIC4, PPT2, CCDC181, PKNOX1, OSBPL3, SERTAD3, HOXC12, RAC2, KHDRBS1, SORCS2, TMEM106B, CAND2, TOB2, SLX9, PEX26, KALRN, TTYH3, SOCS5, TENT4B, CHST11, COL6A1, CD37, FCRLA,
LTBR, FAM135A, C1orf159, CDCP1, ZDHHC18, PRR29, MOB3C, ERVFRD-1, PDE1C, HDDC3, DKK4, NAT14, C1QTNF4, SHB, ANKRD23, PANX1, RAPGEFL1, UGGT2, GAD1, TP53INP2, CHD1, STKLD1, CACNG2, ING4, LHFPL6,
BTG2, DECR1, ANKRD52, PAPOLG, LRRC2, LCA5, B4GALT2, RSBN1, PGAP3, CHST4, GFY, LIPF, SEBOX, RUNX1T1, ZNF287, SLCO5A1, PCDHB8, TP53BP2, RAB5B, RCVRN, ZNF710, MAGEA10, EID2B, BATF2, CNTNAP2,
NEUROD2, LOC728763, KIF26B, NFATC2, TNRC18, FKRP, SHKBP1, KLHL30, AMELY, TMEM139, ZNF608, APOOL, ZNF512B, EHD2, KCNK16, VAV2, DDX6, IGLON5, ART1, DNMT3A, ZNF598, CTDSP1, CNOT9, KCTD12, BPTF,
CAMK2B, CHRM2, HDAC9, SLC6A17, IL1RAPL1, NTN3, DISP3, STRBP, CEP85, MKNK2, ZNF780B, KLF12, C2CD5, GMEB2, RAB11FIP4, AJAP1, DNAL4, CCSAP, HTRA3, ABT1, LIX1, SRCAP, OR1L8, PALM, B4GALNT2,
DENND5B, MORC2, NAV2, PTP4A1, MSL1, KCNJ4, DEPDC7, BEAN1, TAF15, DLX6, KCNH3, TIMM44, CHMP2B, TNFAIP8, BTAF1, PRMT2IP, UHRF2, SLC27A1, B3GALT1, OMP, C4orf17, ABHD13, INTS6, PNRC1, PCDHA9,
BICRA, RAB3B, ZNF148, ZBTB12, WDR20, NPY, PIK3IP1, CCAR1, SRGAP3, REV1, SENP1, AP3S1, PROP1, SFTPA1, PNPLA1, RBM20, LYSMD4, SON, CELSR3, GTF2A1, ELL3, RALGAPA2, TRAFD1, ZNF335, CLIC1,
GLDC, PLCB2, C16orf46, MED23, ZNF518B, PLXNA3, A4GNT, IFIT2, ACVR2B, KCTD21, SYBU, ZKSCAN5, FAT3, HIRA, HUWE1, CCR4, TLN1, PRSS45P, CIZ1, TIAM1, MBD2, PRKG1, DUSP9, RAMP2, TBX19,
SYT6, DHX40, CNN3, FDXACB1, NHERF4, CYTH1, MRPS5, SLC8A1, PCDHGA1, SARNP, RBFOX1, JPH2, HBP1, SLC35F4, POLE2, ANKDD1B, DAXX, TRIM6, PI16, CHRNG, RAB8A, SIAH2, MYORG, GCFC2, FNDC7,
GTF2IRD1, DBX2, NXPE4, CNTROB, POGK, CNNM4, PIANP, MAP7D1, UBE2K, B9D2, PCED1A, HOXD12, RBBP4, ZCCHC8, RUFY1, PCDHB12, ZBTB7C, ZNF3, SLC1A3, BCOR, ADIPOQ, ATP4B, GNAI1, MMS19, KNOP1,
PLEKHM3, ZNF322, SIX2, PPP4R1, PATJ, FBN2, ZC3H12B, SLC22A3, ISLR, SLC25A19, ARF5, ZFC3H1, GPBAR1, IDH2, PDE6H, HOXC13, SFMBT1, SMAP1, SYK, CYP20A1, C1QTNF12, MAGI2, TKT, ERI2, PAK6,
ZSWIM6, RAI2, MXD3, TMEM231, YBX1, SPMIP10, XPO5, ATP11C, NCOA2, SLC6A4, CHUK, KAT7, TEX35, PLA2G2E, BCL6, HNRNPLL, MTPAP, RASSF8, PRDM14, SS18, NLRP9, FOXF1, USP46, CLCN1, FRS2,
LY86, UBASH3B, PIK3CB, PRRC2C, PTPRN, ALOX5AP, FOSL2, SPATA31G1, SHC2, ATXN7L1, CDKN1B, KLF3, RBM7, DDX17, C3orf18, KAT6A, WDR19, USF2, OR11A1, INO80, CDC42SE1, GSAP, MMP25, HAT1, PPP1R13B,
C8orf74, PRIMPOL, FBXL6, PPP1R3C, AGBL5, CASP3, LRP2, PIM1, ZNF777, WNT5A, GDNF, WIZ, TCOF1, CLCN3, PAN3, PCDHGA4, ANKAR, NMUR1, RRH, CBLL1, NAB1, SMARCE1, PLSCR4, PTPRZ1, WLS,
LMCD1, NPTX2, MSL2, GABRA5, AGAP2, ARHGAP31, SDR42E1, TMEM40, PYGO1, DOT1L, ZNF445, ZNF469, TADA3, SPESP1, RNF181, IQSEC3, CACNB3, C4orf46, MACROH2A2, KITLG, XRCC1, MBD3, CMKLR1, CXorf66, CAVIN3,
NRARP, DPF1, NCBP3, NOTCH2, LNX1, CASC3, CARMIL1, ZNF12, CCDC171, ZNF407, SPTY2D1, SESTD1, MTMR1, DDX4, ANO4, OXTR, CAMSAP3, SLC4A4, PTPRK, FXN, ALG8, RSPO3, PRIM1, RHOQ, VIRMA,
PIGA, HOXA10, CCDC182, CEP57L1, ZDHHC24, SRD5A3, CHRM4, CLIP4, CDK4, VWA1, SYNPO2L, FEZ1, SH3RF1, CAMK1, TREM2, IMPDH1, NTRK2, GRM4, MYH4, LIN52, FAM163B, PHLDA2, FAM131B, PPP1R26, PPDPF,
AQR, TMOD3, BTG1, PLEKHH2, NAIF1, PCGF2, BARD1, FOXJ2, GALNT4, KCND1, TMEM120A, HES5, PSRC1, ZC3H11A, ITGB8, CALML5, RNF223, CEP89, LGALS9B, NUP214, PCDHGA5, LRCH4, PM20D1, PEX5, SAFB2,
MYBL2, ARV1, RHPN2, KDM3A, KIF3B, SPMIP5, CGA, EXOSC2, VAMP7, DTWD2, RAP1GAP2, NR1I2, NAB2, MICALL1, GLG1, ATXN7, PPARGC1B, ZFR, PKN2, IBTK, MAML3, ACAP2, ENDOU, UBALD2, TBPL1,
CHRNA3, SAXO2, NAAA, MYF6, SMC3, PLA2G2D, CALB2, VPS37D, LRBA, ZFYVE1, STX1B, MAN2A2, AUTS2, AKR1C3, PIK3R3, RELN, SNAI1, SPON1, UTS2R, RAB5C, DRAP1, UNK, GP9, KLC1, SYMPK,
BAMBI, FN1, XYLB, NPHP1, AGTRAP, RRAGD, CARD6, FSCN3, SLC22A25, UBAC1, TCF12, LATS1, PKP4, CCDC12, ARGLU1, TRH, GRM8, SLC35G6, TMC8, ZFAT, ZSCAN12, TBX2, TRA2A, SMAD1, BRMS1,
DYRK1A, ADAM33, BRPF3, SFI1, TREX1, PCDHGA8, H1-3, CEP120, TIMM29, RUSC1, OXSM, NHERF1, VPS9D1, MON1B, LOC646862, RBL2, PLA2G3, MORN4, AFDN, MXD4, MANBAL, ID3, ZDHHC13, DLGAP2, CACNA1C,
KBTBD11, TSN, EIF4A1, EPHA3, FOSL1, ELK3, R3HDM2, ANKLE2, S100A9, NRSN1, MCL1, KCTD2, DNAJB5, DNAJC24, THAP2, PHC2, CIRBP, CBLIF, STRA8, ENPP1, FASTKD3, MGA, ZNF827, RPTOR, RAB5IF,
CSNK2A1, NEURL1B, TNIK, CD68, NOS2, TSLIG3A, ATN1, ITSN2, CXCL3, PDGFRL, INTS10, HIVEP1, CFAP69, ZDHHC23, STXBP3, LALBA, DCAKD, ERC2, TMEM253, PRDM16, SAG, SYVN1, TLL2, CETN1, CDK2AP2,
COX4I2, FMOD, SFPQ, APOC2, TCERG1L, DGKB, CDH10, KLHL20, RERG, PRSS27, ROBO4, CHERP, ACIN1, PELP1, INSM2, GRXCR2, HOXD1, DNAH8, NAT10, NOBOX, TREX2, AZGP1

Low expression (480):
EPHB4, LMTK3, PIDD1, TIMM8B, MANBA, LAG3, EIF3G, CCDC136, ADAMTS3, NRL, KLF7, NPAS1, ABHD15, COX7A2L, QNG1, DAB2IP, INO80D, YWHAB, TNFAIP3, PGLYRP1, HMX3, ADGRL2, PCDHA2, OR5A1, CABYR,
CYS1, BRD9, RRAGB, ADAM23, PRXL2B, HSPB8, IL4R, FAM3B, STAT5A, ETFA, EPHB2, ACTR3, MPHOSPH6, BMAL1, TPRG1L, MRPL35, ACSL1, PTPRCAP, OR2T1, DENND6A, UGT3A1, WNT9A, FBLN1, FAM161A, USH2A,
ARAP1, CEACAM1, SMARCA2, MIB2, TAAR5, SYT13, GNPAT, SUMO1, BLOC1S1, TELO2, IL12A, SPOCK1, EMC2, NPAS3, GNG3, KLHL26, A1BG, LOC100129361, CHD2, DRC4, HSPD1, RPL26, CHCHD4, AGXT2, OLA1,
CLDN23, TERF2IP, FZR1, TAGLN2, HGSNAT, RGN, BPIFB2, FRMD5, USP33, CHIT1, SCNN1G, FECH, SIX3, DYNLT5, MAPK9, CMTM4, YJU2, RPH3AL, POGLUT1, RPH3A, UBFD1, MEGF8, IER3, DCST1, PROX1,
MYADM, ZNF565, DDX52, B4GALT3, CHRNA1, PGM2L1, GMPPA, UBQLNL, CLEC11A, PPP1R3A, RPS6, ASL, DOP1B, TRAPPC12, OTP, SPRYD3, DYNC1LI2, AGRN, PSMB1, PRKAG2, STOML2, CRACR2A, C4orf50, SST, GRM3,
RNASE11, ANKRD13D, E2F6, RAMP3, AKIRIN1, TOMM34, TRIM32, GUK1, TRIM3, CABP7, HSPB7, PLSCR3, MRPS34, NEK3, EPS8L1, TDRD1, AKR1E2, MPP1, ARHGEF15, FAU, HAX1, RHBDD1, NPM3, AKR7A2, XPNPEP2,
SART3, ABRACL, NPDC1, SLC35H1, PAFAH1B1, ASPG, PDLIM1, LTB4R, NUDCD3, SRP54, OR4B1, ECEL1, HDAC8, EML1, MRPS31, STMN4, THPO, IWS1, HTR1B, COL19A1, GABBR2, TESMIN, CUTC, BCAM, NDUFC2,
BNIP3, MEGF9, EBF1, AGA, MYO1C, SPNS2, PHYHIP, CHRNA4, MSMO1, SFN, PPWD1, LMO7, ESD, SKP1, HPCA, RANBP1, ATP8A2, CCL4, EPHA1, GNPNAT1, CEP162, SHISA2, SLC1A6, FAM135B, MKLN1,
LYPD6, PLIN5, ABHD14B, DBNL, NDUFA2, RNF115, SLC71A1, GMFB, SLC25A33, CHID1, PPAT, CAPZB, PSMA6, NDUFB2, ITGAE, ABCA3, PTCHD3, DPCD, PUM3, MAEA, COMMD8, TAF13, SEPTIN10, TOR1AIP2, PTGES3,
NDN, HSPBP1, SLC27A2, OGFOD1, SYNDIG1, AURKA, TEKT3, ATP5IF1, OTX2, GPRIN3, FLOT2, C12orf57, DAD1, LY6G5B, SHCBP1L, ACOT13, DNAJA2, ASAH1, NCOA7, ROCK2, SGTB, MYL2, PRELID1, CBR1, ACSM5,
SLC25A11, APBB1IP, POLG2, LEPROTL1, HOXA4, PVALB, PICALM, SLC6A15, GNG13, SSBP3, KIFC2, GSK3B, RNH1, RPS8, NIPA1, NDUFS8, SEC61G, RAB6B, SATB1, NDUFV2, BEND6, BIRC2, CHP1, PDHA1, LOXL4,
SMPDL3B, TEKT4, TAPT1, PRSS41, IGSF5, SH2D5, CDK1, SPINT2, SOSTDC1, ACKR3, VCAM1, TSC22D4, NMNAT2, PTPN18, TSG101, NME4, ATP9B, H2AZ1, REEP5, SIN3B, KCTD10, LGALS1, FGF9, CACNA2D3, KLC2,
MAFK, APMAP, HERC2, EPHA8, MUSTN1, NLRC3, MTA3, ARFGEF3, JUND, DUSP26, ATPSCKMT, EEF2, SLC9A6, MSGN1, DPH1, IL10RA, KIF22, HOXC9, MBNL1, MAPK10, CAPRIN1, ST8SIA3, OPRL1, B4GALT6, RPS28,
ALS2, EIF4G3, CPEB2, COL1A2, CFAP298, ZNF665, ABTB1, PANK4, ARL1, FADS3, ITFG1, WIPF2, A2M, SLC67A1, IGFALS, MPC1, GTF2B, TBATA, RESP18, TRABD, PBLD, FDX1, DUS1L, PIP4P1, MRPS18A,
ACAD9, VKORC1L1, MAP6, NEFL, SDSL, SLC24A3, PQBP1, MFSD6, VDAC3, CDH7, ELK1, AGFG1, HGH1, MARCHF5, CFAP20, TM2D3, GAS1, NAE1, ENDOD1, RGS2, XPO7, CNR1, ADNP2, MAP4K2, GATAD1,
DGCR2, COG7, NINJ1, LRP1, SLC35B2, ATP2C1, EIF3D, RIC3, MYOF, ENPP5, FLNB, COPS6, RPS10, PON3, SIX1, PALMD, GOSR1, G3BP2, CEP250, CPT1C, ZNF524, ARFIP2, PDCL3, CYB5R1, ERP44,
EIF2B1, MMAA, ACTR10, PDRG1, MCAM, B3GNT1, LDAH, ANGPT4, CPT1A, KPNA3, SYT2, ATL3, MEA1, NRXN1, VLDLR, HSPH1, VPS28, CTTN, FANCI, UCP1, MAGEE1, CYP26B1, MAOB, PPFIA3, NLRC4,
NAP1L2, PLXNC1, UHMK1, ADAM15, ENTR1, ONECUT1, OR52D1, PIR, DVL1, SPACA7, CALB1, CD83, DYNC2LI1, YTHDF3, KIF1A, CYFIP2, CDC16, CEP15, UBE4A, PSMD4, MIA, OMG, OAT, MRPL37, RPS7,
BPIFC, SYNGR2, TBCB, MAP3K5, NMUR2, GTF2H4, SLC39A11, OR4D5, PALS1, FERMT2, DDT, VAPB, RPL37A, TMEFF1, AGRP, GRK5, P4HTM, AKAP3, CAMSAP1, UCHL1, CCDC68, AP2M1, EIF3I, GNG12, KLHL22,
LIMK1, RAB3IL1, FBXO10, GRK2, RPL10
